phthalic acid
Homo sapiens, DSigDB

Evidence: ChEMBL activity

Targets (1):
- ALDH1A1 (aldehyde dehydrogenase 1 family member A1): Potency 28183.8 nM
